ZNF750 (zinc finger protein 750)
Homo sapiens, ChEA3 tissue library, urinary

Content: genes co-expressed with the factor in samples of this tissue

Co-expressed genes (300):
RHOV, PGLYRP3, KRT4, KRT13, LYPD3, TRIM29, GBP6, PITX1, HR, FABP5P7, S100A8, KRT15, CRYBG2, S100A9, FOXN1, FABP12, CSTA, LY6D, DSG3, ADH7, HES2, P2RY2, SFN, SERPINB3, CASP1P2,
SACK1C, PKP1, RP1-20N18.10, RP11-61D1.2, TMEM79, RARG, CAPNS1P1, LGALS7B, CERS3, RP11-347H15.1, VSNL1, CYMP, RPS2P25, AC007742.3, ELOCP26, ZNF185, TMPRSS11A, DUOX1, NECTIN1, GABRQ, BARX2, SLC25A5P4, ZNF385A, TTC22, DSP,
PPL, PRYP3, PRY, SMCP, KRT6B, RNASEH2CP1, CALML3, DUX4L7, FUT3, CARD18, KRT6C, SULT2B1, A2ML1, LAD1, CDY5P, CDY9P, SPRR1B, KRT5, FABP5, TINCR, HS3ST6, OTOP3, JUP, PKP3, RIPK3,
LRATD1, CYCSP6, SH3PXD2A, DUOXA1, ANXA1, ANXA8L1, GM2AP1, KLK12, VN1R21P, TP53AIP1, DUX4L8, MUC21, ALDH3B2, MMP28, RP11-368J22.2, GJB5, PERP, SERPINB12, RP11-754I20.1, OR7M1P, C6orf132, MALL, DSC2, SPRR2A, DSC3,
CRABP2, ZBTB7C, RAPGEFL1, NCCRP1, ANXA8, PGBDF, KLK11, KCNK7, KRT16, NOTCH1, AC012078.2, AC010677.5, RP11-373A6.1, H3C4, SCEL, BICD2, GM2A, HSPB1, LGI3, SACK1B, HEBP2, RP11-758M4.3, DUX4L20, DUX4L22, DUX4L23,
DUX4L24, MAPK13, CIMAP2, H3C11, CAPNS2, KRT16P3, SDR9C7, FXYD6P1, MREG, S100A14, CDC42BPG, CYSRT1, FZD10, EPHA1, WNT10A, FAT2, CARS1P2, SYTL1, SPRR2C, RPL31P53, CLEC2A, RP1-20N18.4, FXYD3, PGLYRP4, CT45A10,
REEP4, TNK1, SLC6A10P, CRYBG1, S100A12, SPINK5, MPP7, ALOX15B, SOX15, TMPRSS11F, EVPL, RP11-191A15.1, NBEAL2, PPP1R13L, IRF6, RAB25, CARD17P, TMEM229B, FHIP1A, GALNT5, MICALL1, RHOD, LIMK2, GNA15, PADI1,
NRARP, POU2AF2, SLC9A3P2, FOXL2, RAB3D, PLEKHN1, PRICKLE3, SREBF1, SACK1H, RP11-539E17.3, EPN3, RP13-362E11.3, RBBP8NL, PITPNM3, IPPK, KRT19, PCDHB8, CELSR2, RAP2B, TGM1, PRSS12, NOTCH3, INPP1, SERPINB13, CLDN7,
ZBTB7B, PHLDA3, TOM1L2, CLIC3, CUL9, EHF, CSTB, NECTIN4, CASP1, ARSFP1, KLF5, CTC-830E23.1, CLCA3P, SMIM22, FRMD8, DQX1, CRACDL, PGM2, AADACL2, GPR87, TMPRSS11E, TJP3, GPC1, TMPRSS11D, TFAP2E,
TFAP2C, CDCA4P2, RP11-432M8.17, FGFBP1, SLC1A3, RP11-471M2.4, MKNK2, SPRR3, RP11-390P2.2, INPP5D, SAGE1, SMARCE1P2, DTX2, RP11-572H4.1, RIPK4, GUCY2D, LPAR5, DENND2C, S100A16, STAP2, IL1RN, NIBAN2, PRRG4, PLCD1, AQP3,
VSIG10L, CICP19, USH1G, TTC9, LYPD2, SRY, CXCR2, DIP2B, MYH1, RP11-48O20.5, FXYD5, SDC1, GJB3, ADGRF4, TBCD, RP11-152F13.13, KLF3, AHNAK, RCOR1, NMU, TRIM49, NCK2, AC011513.3, SPINT1, SLURP1,
SACK1G, PRYP2, H1-5, TRIM49D2, SERPINB1, ZBTB7A, SH3BP1, TRIM7, CAPN1, CAMSAP1, ADCY7, MSGN1, ITPKC, RP11-745A24.1, IER5, MYH4, HK2, PACSIN3, OVOL1, SLC2A1, TRIM53AP, DBX2, PCDHGB1, BICDL2, LPCAT4
